Organism: Homo sapiens
Source: Probes & Drugs

Targets (11):
- FFP: biochemical pActivity 4.4
- ALDH1A1 (aldehyde dehydrogenase 1 family member A1): biochemical pActivity 4.4
- CYP3A4 (cytochrome P450 family 3 subfamily A member 4): biochemical pActivity 4.6
- ALOX15 (arachidonate 15-lipoxygenase): biochemical pActivity 5.1
- FBXO3 (F-box protein 3): biochemical pActivity 4.7
- ALOX12 (arachidonate 12-lipoxygenase, 12S type): biochemical pActivity 4.7
- MAPT (microtubule associated protein tau): biochemical pActivity 4.8
- KDM4E (lysine demethylase 4E): biochemical pActivity 6.0
- MAPK1 (mitogen-activated protein kinase 1): biochemical pActivity 4.85
- USP2 (ubiquitin specific peptidase 2): biochemical pActivity 5.0
- HPGD (15-hydroxyprostaglandin dehydrogenase): biochemical pActivity 4.6

Compound: PD118991
